# PMC7205785-JCMM-24-4981-s007.xlsx-down siME Vs siNC-Unnamed 7

Organism: Homo sapiens
Source: Enrichr library Rummagene signatures
Set type: gene sets mined from supplementary tables of open-access papers
Resource: https://rummagene.com/

Labelled down (703):
AACS, ABCA5, ABCC3, ABLIM3, ACAP2, ACBD7, ACO1, ACSL5, ACTA2, ADAR, ADCY1, ADGRF3, AGO4, AHRR, AIDA, AIM2, AKAP5, AKAP7, AKT2, ALDOC, ALOX5AP, ALPK1, ANGPTL1, ANK1, ANKIB1,
ANKRD13C, ANKRD45, ANO5, AP3B2, APOBEC3B, APOBEC3D, APOBEC3F, APOBEC3G, APOBEC3H, APOL1, APOL2, APOL3, APOL4, APOL6, AQP3, ARAP2, ARHGAP12, ARHGAP26, ARHGEF26, ARHGEF38, ARL5B, ARNT2, ARRDC5, ASAH2, ASB14,
ATF2, ATP10A, ATP10B, ATP2B4, ATP6V1H, ATR, AZI2, B2M, BAG1, BATF, BATF2, BCL2, BEND6, BET1L, BLZF1, BMS1, BRIP1, BST2, BTC, BUD13, C1QTNF1, C1R, C1S, C3, CA8,
CACNA1A, CACNA1I, CACNA2D1, CADM1, CAMK2D, CAPNS2, CASP1, CASZ1, CBLN3, CCDC68, CCL4, CCL4L1, CCL4L2, CCL5, CCL8, CD151, CD274, CD38, CD47, CD68, CD69, CD83, CDCP1, CDH13, CDH20,
CDK5RAP2, CDKL3, CDKL5, CDKN2A, CDKN2D, CEACAM1, CEACAM5, CEACAM6, CEACAM7, CEP104, CFAP20DC, CFB, CGNL1, CGREF1, CHCT1, CHRM2, CHRNA1, CHRNB2, CKAP2, CLEC2D, CMPK2, CMYA5, CNP, COL16A1, COL1A1,
COL1A2, COL25A1, COMMD6, CORIN, CPEB1, CPED1, CPM, CPNE8, CR1, CR1L, CREM, CRLF3, CSF3, CTSS, CX3CL1, CXCL10, CXCL11, CXCL16, CXCL9, CYB5D1, CYBC1, CYP21A1P, CYP21A2, CYP2J2, DCTN6,
DDX52, DDX60, DHODH, DHRS1, DHRSX, DHX58, DKK2, DLL1, DLX2, DNAAF9, DNAH5, DNAJB13, DNM3, DOCK3, DSP, DTX3L, DUSP10, DUSP16, DZIP1L, DZIP3, EAF2, EGFLAM, EGFR, EHF, EIF2AK2,
EIF2S3, EIF2S3B, ELAVL3, ELF1, ENKUR, ENO4, EPHX1, EPM2AIP1, EPOR, EPSTI1, ERO1B, FAAP20, FAM120B, FAM167A, FAM174B, FAM3B, FBN1, FBXL22, FBXO39, FBXO6, FBXW2, FCHO2, FCRLB, FER, FER1L6,
FGF5, FGR, FHIP1A, FITM1, FLT4, FRS2, FST, FYB1, FZD5, G2E3, GALNT11, GALNT16, GAREM1, GARIN2, GAS2L3, GBP1, GBP2, GBP3, GBP4, GBP5, GBP7, GDAP2, GDF1, GDNF, GDPGP1,
GGT7, GIPC2, GJD3, GLI3, GLS, GLS2, GLT8D2, GLYAT, GMPR, GOLGA4, GON7, GPHN, GPHRA, GPHRB, GPR179, GRB14, GREM1, GRIK4, GRIN1, GSN, GULP1, GZF1, HACD1, HAP1, HCAR1,
HECTD4, HELB, HELZ2, HERC6, HHATL, HIF3A, HIPK3, HIVEP2, HK2, HOXB4, HOXD3, HOXD4, HR, HSH2D, IDO1, IFI27, IFI27L1, IFI27L2, IFI30, IFI35, IFI44, IFI44L, IFIH1, IFIT1, IFIT1B,
IFIT2, IFIT3, IFITM1, IFITM2, IFITM3, IGFBP5, IKZF5, IL15RA, IL16, IL1A, IL1B, IL1R1, IL7, IL7R, INPP4B, INSRR, IRAK3, IRF1, IRF4, IRF7, IRF8, ISG15, ISG20, ISM1, ITGA4,
ITSN1, JADE2, JAK2, JHY, KALRN, KAT2B, KCNH4, KCNJ4, KCNK13, KCNMB1, KCNT2, KIAA1755, KIF21B, KIFAP3, KLHDC7B, KLHL27, KPNA7, L2HGDH, LAMP3, LAP3, LBH, LCORL, LDHAL6A, LDHAL6B, LGALS3BP,
LGALS8, LGALS9, LGALS9B, LGALS9C, LHX1, LIFR, LIMD1, LIN54, LIPA, LMO2, LMO4, LOX, LRCH2, LRIG3, LRP2BP, LRRC3, LRRC8E, LRRFIP1, LRRN1, LRTM3, LSMEM1, LTB4R, LY6E, LYPD4, LZTS2,
MAD2L1BP, MAK, MAP2, MAP3K13, MAP4K3, MAP4K4, MAPK14, MCTP2, MCTS1, MDGA1, MED13L, MED6, MEMO1, MET, MMP13, MOB3C, MON2, MRFAP1, MRFAP1L1, MTRF1, MUC4, MX1, MX2, MYB, MYD88,
MYO15B, MYO7A, MYOM1, MYRFL, N4BP1, NAGLU, NBEAL1, NCAPG2, NCEH1, NDRG1, NEB, NEURL3, NF1, NFYC, NHS, NIPAL3, NKAIN1, NKD1, NKX3-1, NLRC3, NLRC5, NMB, NMI, NOD2, NPAS3,
NRK, NUAK2, NUB1, NUDC, NUDCD1, NUDT7, NXF1, OAS1, OAS2, OAS3, OASL, OBSCN, OGN, ONECUT2, OR10V1, OSBPL9, OSCP1, OSGIN2, OTUD4, PAK1, PALLD, PALS1, PARD3, PARP10, PARP14,
PARP8, PARP9, PARPBP, PAX3, PCBP1, PCDH11X, PCDH11Y, PCDH17, PCDHB13, PCDHB8, PDE10A, PDE5A, PDZD2, PDZK1, PDZK1IP1, PDZK1P1, PEX1, PGA3, PGA4, PGA5, PGAM1, PGAM4, PHEX, PIK3AP1, PINLYP,
PKP2, PLA1A, PLCB4, PLCE1, PLEKHA4, PLEKHA5, PLEKHH2, PLSCR1, PML, PNPLA7, PNPT1, POLA1, POLR2G, POPDC2, POU2F2, POU3F2, PPM1B, PPM1E, PPM1K, PPP2R3B, PRDM15, PRDX4, PRKACA, PRRG4, PRRT2,
PRX, PSEN1, PSG1, PSG3, PSG4, PSG6, PSG7, PSG8, PSG9, PSMB9, PTGR3, PTPRR, PXT1, PYCR3, RAB3GAP2, RABEP2, RABGAP1, RABGAP1L, RALB, RANBP2, RANGAP1, RAP2A, RAPSN, RASSF10, RASSF7,
RAX, RBM24, RBM41, RBM43, RET, RFTN2, RIC3, RICTOR, RIGI, RILPL1, RIPK2, RIPK3, RNF213, RNF217, RNF32, ROCK2, RP2, RPGRIP1L, RRM2B, RSAD2, RUBCN, RUNX3, RXRG, S1PR2, SAA1,
SAA2, SAMD13, SAMD9L, SAMHD1, SBK1, SCFD1, SCOC, SCUBE3, SECISBP2L, SECTM1, SEMA4D, SEPTIN4, SERPINB2, SERPINB9, SERPING1, SETBP1, SETD4, SF3B6, SH3BP1, SHFL, SHISA5, SHISAL1, SHOX2, SIDT1, SKIDA1,
SLC15A3, SLC16A10, SLC16A12, SLC22A23, SLC25A28, SLC25A40, SLC2A12, SLC30A4, SLC35A2, SLC35B4, SLC38A10, SLC38A4, SLC39A6, SLC41A2, SLC7A7, SLC7A8, SLC8A1, SLC8A2, SLCO5A1, SLFN12, SLFN12L, SLX4IP, SMARCA1, SMG6, SOCS1,
SOX5, SOX9, SP100, SP110, SPACA3, SPATA6L, SPATS2L, SPSB1, SRGAP3, SSPN, SSTR1, SSTR2, ST6GALNAC2, ST8SIA4, STAT1, STAT2, STIMATE, STON1, STON1-GTF2A1L, STXBP3, SULT1C2, SUMO2, SUSD5, SWI5, SYF2,
SYN3, SYNE1, SYNPO2, SYT15, SYT15B, SYT16, TAGAP, TAOK3, TAP1, TBC1D1, TBC1D17, TBL1XR1, TBX15, TCAF2, TCAF2C, TDRD7, TENT5A, TESK2, TEX14, TEX19, TEX46, TFCP2L1, THEMIS2, TIGD4, TLDC2,
TLE4, TLR3, TMEFF2, TMEM132A, TMEM140, TMEM161A, TMEM168, TMEM229B, TMOD2, TMPRSS2, TNFAIP3, TNFAIP8, TNFSF10, TNFSF13B, TRANK1, TRERF1, TRIM14, TRIM21, TRIM25, TRIM34, TRIM38, TRIM39, TRIM69, TRO, TSHR,
TTC32, TTC39A, TTF1, TTLL6, TTN, TXN, TXNL1, TYW5, UBA7, UBASH3A, UBE2D1, UBE2L6, UBN2, UCHL1, UNC93B1, USO1, USP15, USP18, USP28, USP41P, USP47, USP49, VAV3, VGF, VPS13C,
VSIG10L, WARS1, WASHC2A, WASHC2C, WDFY4, WDR33, WRN, WWC1, XAF1, XIRP1, XRCC1, XRN1, XXYLT1, XYLB, ZBTB20, ZBTB42, ZC3H7A, ZC3HAV1, ZCCHC2, ZFHX2, ZFHX4, ZFP28, ZFYVE26, ZNF202, ZNF366,
ZNF385A, ZNF687, ZNFX1

Study: PMC7205785
